microRNA set: FAM229B
Species: Homo sapiens
Database: miEAA, miRTarBase mature

microRNAs (73):
hsa-miR-103a-3p, hsa-miR-107, hsa-miR-1225-5p, hsa-miR-1227-3p, hsa-miR-1229-3p, hsa-miR-1229-5p, hsa-miR-1304-3p, hsa-miR-1343-3p, hsa-miR-136-5p, hsa-miR-143-5p, hsa-miR-15a-5p, hsa-miR-15b-5p, hsa-miR-16-5p, hsa-miR-190a-3p, hsa-miR-195-5p, hsa-miR-216a-5p, hsa-miR-23a-5p, hsa-miR-23b-5p, hsa-miR-3121-5p, hsa-miR-335-3p, hsa-miR-3665, hsa-miR-374a-5p, hsa-miR-374b-5p, hsa-miR-3915, hsa-miR-3924,
hsa-miR-3928-3p, hsa-miR-3944-5p, hsa-miR-424-5p, hsa-miR-4279, hsa-miR-4307, hsa-miR-4524a-5p, hsa-miR-4524b-5p, hsa-miR-455-5p, hsa-miR-4666a-5p, hsa-miR-4711-3p, hsa-miR-4712-5p, hsa-miR-4772-3p, hsa-miR-483-3p, hsa-miR-497-5p, hsa-miR-498-5p, hsa-miR-5001-3p, hsa-miR-500a-5p, hsa-miR-500b-3p, hsa-miR-501-5p, hsa-miR-5011-5p, hsa-miR-503-3p, hsa-miR-503-5p, hsa-miR-5088-5p, hsa-miR-511-5p, hsa-miR-5580-3p,
hsa-miR-5586-5p, hsa-miR-629-3p, hsa-miR-646, hsa-miR-6511a-3p, hsa-miR-6511b-3p, hsa-miR-657, hsa-miR-660-3p, hsa-miR-6736-3p, hsa-miR-6742-3p, hsa-miR-6778-3p, hsa-miR-6783-3p, hsa-miR-6784-3p, hsa-miR-6787-3p, hsa-miR-6791-3p, hsa-miR-6829-3p, hsa-miR-6830-3p, hsa-miR-6836-3p, hsa-miR-6838-5p, hsa-miR-6852-5p, hsa-miR-6862-3p, hsa-miR-6890-3p, hsa-miR-770-5p, hsa-miR-939-3p
